GO term: cellular response to ionizing radiation
Species: Macaca mulatta
Database: Gene Ontology annotations
Description: Any process that results in a change in state or activity of a cell (in terms of movement, secretion, enzyme production, gene expression, etc.) as a result of a ionizing radiation stimulus. Ionizing radiation is radiation with sufficient energy to remove electrons from atoms and may arise from spontaneous decay of unstable isotopes, resulting in alpha and beta particles and gamma rays. Ionizing radiation also includes X-rays.
Identifier: GO:0071479
Synonyms: cellular response to ionising radiation; cellular response to ionizing radiation stimulus
Parent terms: is a response to ionizing radiation; is a cellular response to radiation
Child terms with annotated genes: cellular response to gamma radiation (15); cellular response to X-ray (5)
Aspect: biological process
Evidence codes: IBA biological aspect of ancestor; IEA electronic annotation

Genes annotated directly (3):
- CNOT12 (CCR4-NOT transcription complex subunit 12): involved in, IBA; IEA
- RAD9A (RAD9 checkpoint clamp component A): involved in, IBA; IEA
- RAD9B (RAD9 checkpoint clamp component B): involved in, IBA

Genes annotated directly: involved in, IEA (27):
IFI16 BLM TP53 RHNO1 RAD51AP1 BRCC3 GADD45A BRCA2 RAD1 GRB2 TANK BABAM2 CDKN1A TNF INO80 INTS7 BARD1 MAPK14 FIGNL1 CLOCK LIG4 ECT2 RAD51 NET1 SIRT1
BRCA1 SPIDR

Further genes annotated to more specific terms (18):
MAP3K20 SFRP1 HRAS ATR RPL26 XRCC6 NIPBL WRN TMEM109 SFRP2 NUCKS1 YAP1 HSF1 ATM XRCC5 EGR1 TSPYL5 MDM2
